# alpha-mannosidosis, adult form

Organism: Homo sapiens
Source: GenCC gene-disease validity submissions

Genes (1):
- MAN2B1 (mannosidase alpha class 2B member 1): supportive (autosomal recessive, Orphanet) PMID:19958498

Identifier: MONDO:0017733
